HAND1 (heart and neural crest derivatives expressed 1)
Homo sapiens, ChEA3 tissue library, retina

Content: genes co-expressed with the factor in samples of this tissue

Co-expressed genes (299):
SCGN, RP11-598D12.2, WASF3, TPRX2, KRTAP4-11, XXBAC-BPG111L9.11, ZNF736P8Y, RP11-26J3.4, RP11-282M24.1, TRBV26, RCVRN, ARHGAP42, UCN3, AC004159.1, RP11-164N20.2, RABL3, OR4G3P, SCG3, PKIB, COBLL1, RD3, RP11-413E1.2, TMEM108, RP11-492M19.3, MAS1LP1,
RNASEH1P1, CDHR1, EPB41L2, FEV, AC072052.7, AC019129.1, MYO3B, PRM3, TP53BP2, KCNG4, DHRS7, SVOP, RPL31P40, ATP5MC1P1, TRBV26OR9-2, RP11-325K19.6, ISCA1P6, STARP1, BBS4, ARID3B, SLC17A7, MREG, RP11-48L13.1, TMEM138, RP11-540B6.3,
CEP120, ASB8, OBP2B, CNGA3, SMAP2, ABCG4, RP11-624J6.2, SESN1, TERF2IP, PCARE, RASGRF2, PCDHAC2, PSKH2, SAMD7, GREM2, TPD52, CTD-2526A2.6, SYT1, ATP6V1B2, PURB, CABP5, DUSP8, SGIP1, MTHFD2P5, HIGD1AP5,
ZNF34, CDIPTOSP, PROM1, PDZPH1P, USP2, PRL, NPM2, PAQR9, ZNF326, WBP11, ZDBF2, RPL12P43, RP11-421B23.2, TAFA4, SPATA8, RP11-108N13.1, NECAP1, CTD-2526A2.5, PEX5L, RNF157, RP11-1E11.1, IGSF21, ANKRD33B, CTD-2564P9.3, ZFR2,
RP11-51I5.1, CKMT1B, CCKBR, SPCS1, CPLX4, KRI1, RP1, GLS2, MADD, TLCD3B, LRRC46, SEPTIN4, DNAJC28, TMPOP2, SYNJ1, CFAP418, PDC, RP11-655M14.14, CADM1, IQSEC1, TPBGL, TRIM64EP, ESRRB, ATP1B2, TRAC,
CDK20, NCOA2, RP11-690C23.4, CNGB1, COBL, ZNF30, CTBP2, PRIMA1, DIRAS2, SMIM24, PCDHA6, RP11-372E1.7, CIPC, TBX10, C1QL2, CDK5R2, STX3, WAC, MAOA, PCDHA11, ARL3, TOMM70, PDZD2, CRX, RPL12P40,
RTN3, TMCC2, ANKRD17, RP11-20I20.1, GNGT2, ATP6V0A1, MYL4, ENO2, SLC39A5, ATP6V0D2, ADCY5, IMPG2, RP11-445P17.5, ISOC1, PLAAT1, PDE4DIP, C18ORF21, MARCHF9, SH3GL2, LHFPL4, NDRG3, RCAN3, CTB-127M13.1, AMIGO1, MTFR1,
PPP1R3E, DRD4, PRRT1, PSIP1, CBLN1, SCRN1, MAK, VAMP2, TAFA3, HIPK1, AC000041.8, GSC2, PDE6C, SNAP91, CLMN, FAM76A, PDE6D, TMEM237, MAP4K1, LAPTM4B, ZNF467, NAPB, GRAMD1B, NLK, RP11-219I21.1,
SLC32A1, SKP1P3, SPEM2, ZNF883, RTP5, CFAP77, PLEKHB1, RP11-21I4.3, PDE6H, SEC24B, RP11-775B15.3, POU6F1, COX10, NXPH1, AC090774.2, TMEM132C, TTC3P1, PTPRN, PCBP3, RP11-143E21.1, DHDDS, ODAD4, NSF, ARHGEF11, ZNF875,
LOC401913, NOL4L, CUL1, FHOD3, RP11-403B2.3, LMOD1, RP11-476I15.5, FAM234B, RTN4RL1, CTD-2144E22.11, KCNB1, SAXO5, BSPRY, IFT57, STXBP1, SLC6A6, RORA, PGA5, CYB5D1, TMEM242, TSPAN7, RP11-655M14.4, CAMK1D, MT-ND2, VAX2,
ZNF385B, RDH12, AGT, CLCN3, EGFLAM, ASPHD2, DNAJC18, LBHD1, ANKRD53, AGAP1, CNRIP1, DNAJC6, GEMIN8P4, AMPH, DNM1, CCDC181, TULP1, TDRD7, BICRAL, SLC8A2, TMEM221, RTBDN, DCLK3, RP11-524L6.3, DPF3,
KCNB2, NDFIP1, TRAJ49, RP11-540B6.2, RP11-8J23.1, AFF2, CTD-3074O7.7, HS3ST3B1, MEF2D, ZNF385A, PROK1, HCN1, AANAT, CTC-523E23.9, AL008723.1, FBXO31, LRIT3, JPH3, IGHV7-81, WWP1, RP11-379K17.5, PPM1H, PABPC1L2B, DSCAML1
